GO term: regulation of Golgi inheritance
Species: Macaca mulatta
Database: Gene Ontology annotations
Description: Any process that modulates the rate, frequency or extent of Golgi inheritance. Golgi inheritance is the partitioning of Golgi apparatus between daughter cells at cell division.
Identifier: GO:0090170
Parent terms: is a regulation of Golgi organization
Regulates: regulates Golgi inheritance
Aspect: biological process
Evidence codes: IEA electronic annotation

Genes annotated directly: involved in, IEA (4):
- MAPK1 (mitogen-activated protein kinase 1)
- MAP2K1 (mitogen-activated protein kinase kinase 1)
- MAPK3 (mitogen-activated protein kinase 3)
- MAP2K2 (mitogen-activated protein kinase kinase 2)
